Organism: Caenorhabditis elegans
Source: WormEnrichr library GO Biological Process AutoRIF Predicted zscore
Set type: genes predicted for the term from their co-expression with genes already linked to it

Genes (200):
acy-1, acy-3, aex-3, afd-1, ajm-1, alg-1, apb-1, apl-1, ark-1, asd-2, atgp-1, B0198.3, bam-2, bcl-11, bicd-1, blmp-1, C02B10.3, C05D10.4, C06E7.4, C11E4.6, C18D11.1, C34F6.10, cdh-1, cdh-9, chtb-1,
clc-8, clip-1, csnk-1, deb-1, dep-1, dim-1, din-1, dip-2, dlk-1, dmd-6, dnbp-1, dre-1, dsh-1, dyc-1, dys-1, eff-1, efn-2, egl-15, egl-19, egl-30, egl-44, ell-1, eps-8, exc-7, F10G8.8,
F11D5.1, F11E6.8, F14B8.5, F21C10.7, F26F12.3, F32B5.7, F33G12.6, F35A5.1, F35H10.10, F42C5.9, F43B10.1, F49E2.5, F52G3.1, F53A10.2, F54E4.3, F57A8.1, fln-2, fos-1, frm-2, frm-3, frm-5.1, frm-7, gei-1, gei-15, gfrl-1,
gldi-9, grdn-1, grh-1, gsa-1, H11E01.3, hda-4, hif-1, hlb-1, hlh-30, hum-4, iff-2, ifp-1, igcm-1, inx-1, inx-5, jac-1, jmjd-3.1, jph-1, K09A9.6, K09F5.6, kin-2, kin-20, kin-29, kola-1, ldb-1,
let-805, lgx-1, lin-1, lin-17, lin-59, ltd-1, M02E1.1, madd-2, mca-2, mig-10, mig-15, mig-6, miz-1, mpz-1, myrf-1, nhr-1, nhr-41, nlg-1, oac-46, pac-1, pan-1, pat-12, pat-2, pat-4, pitp-1,
plc-1, plx-2, pqn-18, prmn-1, ptc-3, ptp-1, ptp-3, ptrn-1, R03H10.2, rfip-1, rga-5, rig-3, rrc-1, rsbp-1, scd-1, sem-4, set-30, shn-1, slo-1, sma-9, snf-11, soc-2, sorb-1, spv-1, sup-12,
sup-37, syd-2, syg-2, T13C2.3, T13H5.1, T19A5.3, T21B6.3, T23F2.2, T28D6.4, tag-278, tag-343, tln-1, tmc-2, tmem-184, tmem-24, tpa-1, tsp-14, twk-13, twk-18, uig-1, unc-1, unc-103, unc-112, unc-13, unc-36,
unc-43, unc-44, unc-49, unc-52, unc-53, unc-6, unc-68, unc-70, unc-73, unc-82, unc-83, unc-96, vab-10, W03G11.4, W05F2.4, W06H8.6, wdr-62, wrk-1, Y64G10A.7, Y67D8C.9, zag-1, ZC190.4, zfh-2, zfp-1, zoo-1

Gene set: male genitalia morphogenesis (GO:0048808)
